# heparin pharmacodynamics pathway

Organism: Rattus norvegicus
Source: Rat Genome Database Pathway Ontology annotations
Evidence codes: ISO sequence orthology

The pathway of heparin-target interaction and of the biochemical or physiological responses to drug. Heparin is a naturally occurring anticoagulant that binds to and activates the thrombin inhibitor antithrombin III (AT). Genetic variations can cause differences in the response of the organism to the drug.

Genes annotated directly: ISO from SMPDB (21):
- Col1a1 (collagen type I alpha 1 chain)
- F10 (coagulation factor X)
- F11 (coagulation factor XI)
- F12 (coagulation factor XII)
- F13a1 (coagulation factor XIII A1 chain)
- F13b (coagulation factor XIII B chain)
- F2 (coagulation factor II, thrombin)
- F3 (coagulation factor III, tissue factor)
- F5 (coagulation factor V)
- F7 (coagulation factor VII)
- F8 (coagulation factor VIII)
- F9 (coagulation factor IX)
- Fga (fibrinogen alpha chain)
- Fgb (fibrinogen beta chain)
- Fgg (fibrinogen gamma chain)
- Ggcx (gamma-glutamyl carboxylase)
- Klkb1 (kallikrein B1)
- Plat (plasminogen activator, tissue type)
- Plg (plasminogen)
- Serpinc1 (serpin family C member 1)
- Vkorc1 (vitamin K epoxide reductase complex, subunit 1)

Identifier: PW:0002329
Parent terms: is a heparin drug pathway
